Gene set: GOBP_EXTRINSIC_APOPTOTIC_SIGNALING_PATHWAY_VIA_DEATH_DOMAIN_RECEPTORS
Species: Homo sapiens
Database: MSigDB 2026.2.Hs, GO biological process
Description: extrinsic apoptotic signaling pathway via death domain receptors
Exact source: GO:0008625

Members (73):
DDX47, TNFAIP3, TNFSF10, TNFRSF10A, GPX1, RFFL, FAS, BIRC3, MIR221, BCL2, NGF, TNFRSF1A, BIRC2, TRADD, CFLAR, TMBIM1, ZDHHC3, GRINA, BCL2L1, SERPINE1, DEDD, CASP8AP2, FADD, SPI1, TNFRSF10B,
MIR222, BRCA1, CASP8, STX4, SFRP2, MADD, RIPK1, DEDD2, ATF3, BAG3, THBS1, CRADD, TRAF5, FEM1B, TRAF2, TNF, ARHGEF2, DDX3X, FGB, GSK3B, LGALS3, PMAIP1, NOS3, TMC8, SCRT2,
SP100, FASLG, DELE1, FGG, GABARAP, DAB2IP, ICAM1, RNF34, HMOX1, PRNP, PARK7, MOAP1, FAIM, BLOC1S2, FGA, PEA15, FAIM2, BID, SFRP1, DAXX, BAX, BMP5, DIABLO
